Organism: Bos taurus
Source: Gene Ontology annotations
Aspect: cellular component
Evidence codes: IBA biological aspect of ancestor; IEA electronic annotation

Genes annotated directly (2):
- PROM1 (prominin 1): is active in, IBA
- PROM2 (prominin 2): is active in, IBA | located in, IEA

GO term: prominosome
An extracellular membrane-bounded vesicle that contains prominin proteins (in mouse Prom1/CD33 or Prom2) and are found in body fluids including ventricular fluid, saliva, urine and seminal fluid. In the ventricular fluid of the developing mouse brain two major classes of these particles have been observed (P2 particles of 500-1000 nm and P4 particles of 50-80 nm) which likely originate from microvilli, primary cilia and/or the midbody of neuroepithelial cells. The physiological role is not known.
Identifier: GO:0071914
Synonyms: prominin-containing extracellular membrane vesicle
Parent terms: is a extracellular vesicle
